nuclease activity
Candidozyma auris, Gene Ontology annotations

Catalysis of the cleavage of ester linkages within nucleic acids.

Identifier: GO:0004518
Parent terms: is a catalytic activity, acting on a nucleic acid
Child terms with annotated genes: endonuclease activity (33); exonuclease activity (28); DNA nuclease activity (13); RNA nuclease activity (36)
Aspect: molecular function
Evidence codes: IEA electronic annotation

Genes annotated directly: enables, IEA (21):
B9J08_001355 B9J08_001675 B9J08_001858 B9J08_002051 B9J08_002569 B9J08_002671 B9J08_003740 B9J08_004253 B9J08_004596 B9J08_004707 B9J08_005411 CJI97_001011 CJI97_002113 CJI97_002242 CJI97_002519 CJI97_002724 CJI97_003030 CJI97_003814 CJI97_004316 CJI97_004744 CJI97_004856

Further genes annotated to more specific terms (57):
B9J08_000933, B9J08_001295, B9J08_001380, B9J08_001607, B9J08_001611, B9J08_002033, B9J08_002283, B9J08_002284, B9J08_002299, B9J08_002661, B9J08_002888, B9J08_002890, B9J08_003488, B9J08_003749, B9J08_003795, B9J08_003876, B9J08_003915, B9J08_003923, B9J08_004039, B9J08_004300, B9J08_004351, B9J08_004636, B9J08_005060, B9J08_005496, B9J08_005521,
CJI97_000726, CJI97_001224, CJI97_001699, CJI97_001703, CJI97_001826, CJI97_001827, CJI97_001861, CJI97_002116, CJI97_002214, CJI97_002224, CJI97_002535, CJI97_002714, CJI97_003357, CJI97_003568, CJI97_003580, CJI97_003823, CJI97_003948, CJI97_003985, CJI97_004098, CJI97_004106, CJI97_004362, CJI97_004414, CJI97_004645, CJI97_004651, CJI97_004716,
CJI97_004816, CJI97_004884, CJI97_005062, CJI97_005144, CJI97_005494, CJI97_005578, CJI97_005602
